high-density lipoprotein cholesterol
Homo sapiens, Harmonizome dataset GAD Gene-Disease Associations

Cholesterol which is contained in or bound to low density lipoproteins (LDL), including CHOLESTEROL ESTERS and free cholesterol. (Experimental Factor Ontology, EFO_0004195)

Set type: disease
Association: gene-disease associations curated from genetic association studies
Measurement: genetic association by data aggregation from genome-wide association and other genetic association studies

Genes (35):
- ADAMTS18 (ADAM metallopeptidase with thrombospondin type 1 motif 18)
- ADAT1 (adenosine deaminase tRNA specific 1)
- ATMIN (ATM interactor)
- BCAR1 (BCAR1 scaffold protein, Cas family member)
- BCO1 (beta-carotene oxygenase 1)
- CDYL2 (chromodomain Y like 2)
- CFDP1 (chromatin remodeling protein CFDP1)
- CHST5 (carbohydrate sulfotransferase 5)
- CHST6 (carbohydrate sulfotransferase 6)
- CLEC3A (C-type lectin domain family 3 member A)
- CMC2 (C-X9-C motif containing 2)
- CNTNAP4 (contactin associated protein family member 4)
- CTRB1 (chymotrypsinogen B1)
- DYNLRB2 (dynein light chain roadblock-type 2)
- FA2H (fatty acid 2-hydroxylase)
- GABARAPL2 (GABA type A receptor associated protein like 2)
- GAN (gigaxonin)
- GCSH (glycine cleavage system protein H)
- GLG1 (golgi glycoprotein 1)
- KARS1 (lysyl-tRNA synthetase 1)
- LDHD (lactate dehydrogenase D)
- MAF (MAF bZIP transcription factor)
- MLKL (mixed lineage kinase domain like pseudokinase)
- MON1B (MON1 vesicular trafficking associated B)
- NUDT7 (nudix hydrolase 7)
- PKD1L2 (polycystin 1 like 2 (gene/pseudogene))
- PSMD7 (proteasome 26S subunit, non-ATPase 7)
- RFWD3 (ring finger and WD repeat domain 3)
- TERF2IP (TERF2 interacting protein)
- TMEM170A (transmembrane protein 170A)
- VAT1L (vesicle amine transport 1 like)
- WDR59 (WD repeat domain 59)
- WWOX (WW domain containing oxidoreductase)
- ZFP1 (ZFP1 zinc finger protein)
- ZNRF1 (zinc and ring finger 1)
